GO term: gastric acid secretion
Species: Rattus norvegicus
Database: Gene Ontology annotations
Description: The regulated release of gastric acid (hydrochloric acid) by parietal or oxyntic cells during digestion.
Identifier: GO:0001696
Parent terms: is a digestive system process; is a acid secretion
Child terms with annotated genes: histamine-induced gastric acid secretion (1); gastrin-induced gastric acid secretion (2)
Aspect: biological process
Evidence codes: IDA direct assay; IEA electronic annotation; IMP mutant phenotype; ISO sequence orthology; TAS traceable author statement

Genes annotated directly (12):
- Atp4a (ATPase H+/K+ transporting subunit alpha): involved in, TAS PMID:3023364
- Cartpt (CART prepropeptide): involved in, TAS PMID:10919272
- Cckar (cholecystokinin A receptor): involved in, IDA PMID:9773935
- Cckbr (cholecystokinin B receptor): acts upstream of or within, ISO
- Chrm5 (cholinergic receptor, muscarinic 5): involved in, IEA
- Ghrl (ghrelin and obestatin prepropeptide): involved in, IDA PMID:17705669
- Hrh2 (histamine receptor H 2): acts upstream of or within, ISO | involved in, IEA
- Kcnq1 (potassium voltage-gated channel subfamily Q member 1): involved in, ISO
- Nmu (neuromedin U): involved in, IMP PMID:12584108
- Slc26a7 (solute carrier family 26 member 7): involved in, ISO
- Slc9a4 (solute carrier family 9 member A4): acts upstream of or within, ISO
- Snx10 (sorting nexin 10): acts upstream of or within, ISO
